Organism: Danio rerio
Source: ZFIN single-gene phenotypes, by affected structure or process
Aspect: biological process
Further genes annotated only to more specific terms: 377

Genes whose perturbation gives this phenotype (43):
- angpt1 (angiopoietin 1): (process quality) WT + MO1-angpt1 ZDB-PUB-100223-30
- angpt2b (angiopoietin 2b): (process quality) WT + MO1-angpt2b ZDB-PUB-100223-30
- cald1b (caldesmon 1b): (disrupted) WT + MO1-cald1b ZDB-PUB-081114-14; (disrupted) WT + MO2-cald1b ZDB-PUB-081114-14
- ccn2a (cellular communication network factor 2a): (decreased process quality) ha01Tg + MO3-ccn2a ZDB-PUB-141015-1; (decreased process quality) ha01Tg; ncv11Tg + MO3-ccn2a ZDB-PUB-141015-1
- chsy1 (chondroitin sulfate synthase 1): (disrupted) AB/TU + MO1-chsy1 ZDB-PUB-091120-23
- csrp1a (cysteine and glycine rich protein 1a): (disrupted) WT + MO1-csrp1a + MO2-csrp1a ZDB-PUB-070629-32
- dcaf7 (ddb1 and cul4 associated factor 7): (process quality) WT + MO1-dcaf7 ZDB-PUB-091221-23
- dnaaf1 (dynein axonemal assembly factor 1): (occurrence) WT + MO1-dnaaf1 ZDB-PUB-080915-18; (disrupted) WT + MO1-dnaaf1 ZDB-PUB-080915-18; (disrupted) twu34Tg + MO1-dnaaf1 ZDB-PUB-080915-18
- dpf3 (double PHD fingers 3): (disrupted) twu34Tg + MO1-dpf3 ZDB-PUB-080908-6
- dyrk1b (dual specificity tyrosine phosphorylation regulated kinase 1B): (process quality) WT + MO1-dyrk1b ZDB-PUB-091221-23
- fn1a (fibronectin 1a): (disrupted) fn1a<ta219/ta219> ZDB-PUB-970210-25
- gata4 (GATA binding protein 4): (process quality) knu9Tg + MO5-gata4 (AB) ZDB-PUB-090518-20; (disrupted) WT + MO3-gata4 ZDB-PUB-070920-17
- gata5 (GATA binding protein 5): (disrupted) WT + MO1-gata5 ZDB-PUB-070920-17; (process quality) knu9Tg + MO1-gata5 (AB) ZDB-PUB-090518-20; (decreased process quality) twu34Tg + MO2-gata5 ZDB-PUB-130710-46; 1 more
- gata6 (GATA binding protein 6): (process quality) knu9Tg + MO1-gata6 (AB) ZDB-PUB-090518-20; (disrupted) WT + MO1-gata6 ZDB-PUB-070920-17; (decreased process quality) twu34Tg + MO1-gata6 ZDB-PUB-130710-46
- gpr161b (G protein-coupled receptor 161b): (disrupted) WT + MO1-gpr161b ZDB-PUB-080902-26
- gsk3ba (glycogen synthase kinase 3 beta, genome duplicate a): (disrupted) twu34Tg + MO1-gsk3ba ZDB-PUB-070813-14; (disrupted) AB + MO1-gsk3ba ZDB-PUB-070813-14
- hand2: (process quality) AB + MO2-hand2 ZDB-PUB-090720-3; (disrupted) AB + MO2-hand2 ZDB-PUB-090720-3
- hmgcrb (3-hydroxy-3-methylglutaryl-CoA reductase b): (delayed) hmgcrb<s617/s617> ZDB-PUB-070212-31
- igf1ra (insulin like growth factor 1a receptor): (delayed) WT + MO1-igf1ra + MO2-igf1ra ZDB-PUB-060531-4
- igf1rb (insulin like growth factor 1b receptor): (delayed) WT + MO1-igf1rb + MO2-igf1rb ZDB-PUB-060531-4
- krit1 (KRIT1 ankyrin repeat containing): (disrupted) krit1<m775/m775> ZDB-PUB-970210-25; (disrupted) krit1<ty219c/ty219c> ZDB-PUB-970210-25
- loa: (disrupted) loa<tu29d/tu29d> ZDB-PUB-970210-25
- mef2cb (myocyte enhancer factor 2cb): (process quality) WT + MO1-mef2cb ZDB-PUB-110511-7
- myh6 (myosin, heavy chain 6, cardiac muscle, alpha): (decreased process quality) myh6<dhu423/+> ZDB-PUB-121030-7
- myl2b (myosin, light chain 2b, regulatory, cardiac, slow): (disrupted) WT + MO1-myl2b ZDB-PUB-070924-8
- mylk3 (myosin light chain kinase 3): (disrupted) WT + MO1-mylk3 ZDB-PUB-070924-8; (disrupted) WT + MO2-mylk3 ZDB-PUB-070924-8; (disrupted) WT + MO3-mylk3 ZDB-PUB-070924-8
- nkx2.7 (NK2 transcription factor related 7): (disrupted) AB + MO3-nkx2.7 ZDB-PUB-090123-18
- olp: (disrupted) olp<ts33b/ts33b> ZDB-PUB-970210-25
- pals1a (protein associated with LIN7 1, MAGUK p55 family member a): (disrupted) twu34Tg + MO3-pals1a + MO4-tp53 ZDB-PUB-080722-12; (process quality) twu34Tg + MO1-pals1a ZDB-PUB-080218-11
- pbx4 (pre-B-cell leukemia transcription factor 4): (decreased process quality) pbx4<b557/b557> (AB) ZDB-PUB-181026-13
- pou6f1 (POU class 6 homeobox 1): (decreased process quality) AB + MO2-pou6f1 ZDB-PUB-181118-6; (decreased process quality) AB + MO1-pou6f1 ZDB-PUB-181118-6
- prkci (protein kinase C, iota): (process quality) twu34Tg + MO1-prkci ZDB-PUB-080218-11; (process quality) prkci<m129/m129>; md3Tg ZDB-PUB-080218-11
- s1pr2 (sphingosine-1-phosphate receptor 2): (decreased process quality) ha01Tg + MO1-s1pr2 ZDB-PUB-141015-1; (decreased process quality) ha01Tg; ncv11Tg + MO1-s1pr2 ZDB-PUB-141015-1; (disrupted) s1pr2<m93/m93> ZDB-PUB-970210-25; 5 more
- setd7 (SET domain containing 7, histone lysine methyltransferase): (disrupted) twu34Tg + MO2-setd7 ZDB-PUB-150523-8
- smarca4a (SWI/SNF related BAF chromatin remodeling complex subunit ATPase 4a): (disrupted) smarca4a<a8/a8> (AB) ZDB-PUB-030527-14; (disrupted) WT + MO1-smarca4a ZDB-PUB-030527-14; (disrupted) WT + MO2-smarca4a ZDB-PUB-030527-14
- smarcc1a (SWI/SNF related BAF chromatin remodeling complex subunit C1a): (disrupted) twu34Tg + MO3-smarcc1a ZDB-PUB-170729-1; (disrupted) twu34Tg + MO2-smarcc1a ZDB-PUB-170729-1
- smyd3 (SET and MYND domain containing 3): (disrupted) twu34Tg + MO4-smyd3 ZDB-PUB-150523-8
- sox32 (SRY-box transcription factor 32): (disrupted) sox32<ta56/ta56> ZDB-PUB-970210-25
- spaw (southpaw): (process quality) twu34Tg + MO2-spaw ZDB-PUB-080218-11; (process quality) twu34Tg + MO1-spaw ZDB-PUB-080218-11
- sphk1 (sphingosine kinase 1): (process quality) sphk1<ko811/ko811> ZDB-PUB-150425-7
- sphk2 (sphingosine kinase 2): (process quality) sphk2<ko822/ko822> ZDB-PUB-150425-7; (process quality) sphk2<ko822/+> + MO1-sphk2 ZDB-PUB-150425-7
- spns2 (SPNS lysolipid transporter 2, sphingosine-1-phosphate): (process quality) spns2<ko157/ko157> ZDB-PUB-150425-7
- yap1 (Yes1 associated transcriptional regulator): (decreased process quality) ncv10Tg + MO1-yap1 ZDB-PUB-141015-1; (decreased process quality) ha01Tg + MO1-yap1 ZDB-PUB-141015-1; (decreased process quality) ha01Tg; ncv11Tg + MO1-yap1 ZDB-PUB-141015-1

Phenotype: heart morphogenesis
The developmental process in which the heart is generated and organized. The heart is a hollow, muscular organ, which, by contracting rhythmically, keeps up the circulation of the blood.
Identifier: GO:0003007
Parent terms: is a animal organ morphogenesis; part of heart development
Child terms with annotated genes: embryonic heart tube morphogenesis (378); outflow tract morphogenesis (1); endocardial cushion morphogenesis (7); cardiac chamber morphogenesis (17); atrial ventricular junction remodeling (3); heart rudiment morphogenesis (7); cardiac muscle tissue morphogenesis (7); heart formation (26); cell proliferation involved in heart morphogenesis (4); cell adhesion involved in heart morphogenesis (5)
